Organism: Homo sapiens
Source: Enrichr library DSigDB
Set type: genes related to a drug: targets, kinase assay hits, perturbation signatures and literature links
Resource: http://tanlab.ucdenver.edu/DSigDB/DSigDBv1.0/

Genes (47):
HSPG2, GYPE, CYP2B6, EPHX1, AKR1B1, AR, TNFAIP1, ACHE, MPO, BBS9, PRRT2, PLXNA3, DDR2, TRAPPC9, CYGB, ALB, BDNF-AS, CYP3A4, REXO1L1P, CYP2D6, CDT1, NR3C1, ACE, CYP2C8, CA3,
CYP1A2, TXN, ABCC2, PPIG, CYP2C9, SLC52A2, POMC, CD4, TNF, SLC7A1, SLC25A20, CYP2C19, INS, DSC2, CYREN, MTR, HTT, HLP, KCNJ3, NACC1, SLC6A3, KCNJ11

Set: carbamazepine BOSS
